# osteoblast development

Organism: Homo sapiens
Source: Harmonizome dataset GO Biological Process Annotations 2025
Set type: biological process
Association: gene-biological process associations from curated gene annotations
Measurement: association by literature curation

The process whose specific outcome is the progression of an osteoblast over time, from its formation to the mature structure. Osteoblast development does not include the steps involved in committing a cranial neural crest cell or an osteoprogenitor cell to an osteoblast fate. An osteoblast is a cell that gives rise to bone. (Gene Ontology, GO_0002076)

Genes (7):
ACHE, CLEC5A, GLI2, LIMD1, MEN1, PTHLH, TNN

Link: http://amigo.geneontology.org/amigo/term/GO:0002076
